# GOBP_POSITIVE_REGULATION_OF_CELL_CELL_ADHESION

Organism: Homo sapiens
Source: MSigDB 2026.2.Hs, GO biological process

positive regulation of cell-cell adhesion

Members (295):
SMAD7 ICOS SOCS1 IL4 ZP3 TNFRSF13C IL21 HHLA2 GCNT1 ZP4 SMARCD3 VAV1 AKT1 ACTL6B KLHL22 HTR2A SIRPG KLHL25 LEF1 B2M CD209 CCL21 PHF10 GLI3 AGER
PCK1 IL10 ETS1 PYCARD HLA-DQA2 TGFBR2 PTPN6 AFDN VNN1 SIRPA CD70 CCR7 HLA-DOA HTN1 HLA-DQB1 ITGB2 TJP1 CEACAM6 PTPRU GCNT2 CD160 SMARCC2 IL6ST IGF1 VCAM1
AIF1 ARID1B IGF2 SELP IL12B TNFSF14 PKP3 ADAM8 GLI2 IL1A RASGRP1 SLAMF1 HSPD1 PBRM1 SOX13 PRKCZ MDK SIRPB1 ZAP70 HSPH1 CD44 VSIR PTPN23 CX3CL1 ZBTB1
CYRIB CD27 MIR92A1 BMP7 ALOX5 SERPINF2 CXCL13 RUNX3 CBFB NCK1 HLA-DMA NCKAP1L HLA-DRB4 LGALS9 FGA HLA-DOB MFSD2B XCL1 SRC HLA-DRB1 CD46 TRAF6 KLRC4-KLRK1 LEP EPO
CD40LG EPHA4 SLC7A1 RNASE10 CD1D RARA DPP4 ADAM19 PRKAA1 ACTB CD5 OPA1 TESPA1 LCK PNP CCDC88B PRKCQ ZBTB7B HAVCR2 IL12RB2 LYN KLRK1 CITED2 FUT7 MAP3K8
SMARCB1 CD81 CD47 CHST2 HLA-DRB5 HLA-DPA1 CD80 TNFSF9 TNFSF4 NFKBIZ RUNX1 SOCS5 CCR2 NR5A2 PIK3R6 IL4I1 ITGA4 SMARCD2 CTSG EP300 JAK1 IL1B IHH IL18 CSK
SMARCA2 SMARCE1 FCHO1 RHOH GPR65 FOXP3 LILRB4 TFRC ARID2 EFNB2 IRAK1 CD274 BMI1 PTPRC HLA-DRA LILRB2 NCK2 SOX4 HLA-A PLPP3 FUT3 FBXO38 ACTL6A GATA3 CD24
SOX12 MEGF10 ANK3 FUT4 FOXA2 PTK2 IL36B PLAUR ZBTB16 FLOT2 IL15 PIK3CD CD86 TGFB1 KAT5 NODAL FSTL3 ABL2 SMARCA4 CD28 SMARCC1 PTPN11 IL6 TYK2 DENND6A
AP3B1 NKAP HLA-E AMBRA1 HLA-DMB FOXO3 EBI3 PDPN SKAP1 ANXA1 HLA-DRB3 BRD2 TNFSF11 ABL1 PKP1 SHH MMRN1 FGG PPP3CA FGB MALT1 PIEZO1 JAK2 IL12A IL7R
XBP1 HAS2 IL12RB1 CR1 HLA-DPB1 CTNNB1 BRD4 CCL2 BCL6 CAV1 SMARCD1 HLA-DQA1 IL7 CD6 SART1 IL23A MAGI1 CLECL1 SELE FYN THY1 NFAT5 CHST4 PODXL MIR21
IL2 HMGB1 DUSP10 ICOSLG NLRP3 HLA-G TNF YES1 RAG1 RASAL3 BRD7 CD276 NFKBID ELANE F11R PDPK1 DOCK8 YWHAG FOXA1 IL23R IL2RG CD3E HLA-DQB2 CD4 RHOA
IL6R EMILIN2 FADD CCL19 CARD11 NR4A3 ST3GAL4 ZMIZ1 NOD2 TMIGD2 IL2RA RELA MTOR ARID1A CD55 MIR30B TNFRSF14 CCL5 GP6 IGFBP2

Exact source: GO:0022409
